Gene list: TAF1 K562 hg19
Species: Homo sapiens
Database: Enrichr library ENCODE TF ChIP-seq 2015
Set type: target genes near binding peaks of a transcription factor in ChIP experiments
Resource: http://genome.ucsc.edu/ENCODE/downloads.html

Genes (1543):
AACS, AAR2, ABCA7, ABCB6, ABHD10, ABHD13, ABO, ABRAXAS2, ABT1, ACAA1, ACAD9, ACADSB, ACAT1, ACER3, ACOT9, ACOX1, ACSF3, ACSL3, ACTN2, ADAM17, ADAM9, ADPRS, ADSL, AGGF1, AGO2,
AGO3, AGPS, AHCYL1, AHNAK2, AIP, AK1, AKAP10, AKIRIN1, ALG5, ALKBH3, AMACR, AMDHD2, AMOTL1, ANAPC16, ANKEF1, ANKRD13C, ANKRD27, ANXA2, ANXA4, AP1AR, AP2M1, AP3B1, AP3D1, AP3M1, APBB3,
APC, APMAP, APOOL, AQP10, AREL1, ARF4, ARFGAP1, ARFRP1, ARHGAP12, ARHGAP17, ARHGAP18, ARHGEF1, ARHGEF18, ARID5A, ARK2N, ARL13B, ARL5A, ARL6IP1, ARL8A, ARL8B, ARMC1, ARMC10, ARMC6, ARPC1A, ASB6,
ASB8, ASCC3, ASPSCR1, ATAD1, ATF1, ATG14, ATG2A, ATG4C, ATMIN, ATP1B3, ATP5F1B, ATP5IF1, ATP5MC1, ATP5MK, ATP5PD, ATP6AP2, ATP6V0A1, ATP6V1F, ATP6V1G1, ATP7A, ATXN1L, AURKB, AXIN1, B4GALNT1, B4GALT4,
B4GALT7, B9D2, BACH2, BAIAP3, BAMBI, BBS1, BCKDHB, BCL7A, BECN1, BEX4, BIRC2, BIRC6, BLCAP, BLOC1S1, BLOC1S1-RDH5, BMPR1A, BMS1P4, BPGM, BPNT2, BRCA1, BRD3, BRD7, BRF2, BRMS1, BTBD10,
BTD, BUB1, C12orf57, C16orf46, C17orf75, C1orf52, C1orf74, C1QBP, C22orf23, C3orf38, C3orf52, C5orf22, C6orf52, C8orf76, C8orf82, CA8, CAB39, CABIN1, CAD, CALR3, CAMLG, CANT1, CARD9, CARS1, CARS2,
CASC2, CAV2, CBLL1, CBY1, CC2D1A, CCDC124, CCDC127, CCDC138, CCDC152, CCDC169, CCDC169-SOHLH2, CCDC180, CCDC32, CCDC34, CCDC43, CCDC66, CCDC71, CCDC8, CCDC9, CCDC97, CCND2, CCNL2, CCRL2, CCSER2, CCT5,
CCT6A3P, CCZ1B, CD33, CD46, CD68, CD69, CDAN1, CDC50A, CDH24, CDK11A, CDK11B, CDK5RAP1, CDPF1, CDR2L, CEBPA, CENPK, CENPO, CENPW, CEP164, CEP192, CEP20, CEP55, CEP68, CES2, CFAP410,
CHAF1B, CHAMP1, CHCHD10, CHCHD2, CHCHD4, CHD4, CHKA, CHMP2B, CHMP4B, CHMP6, CHRNA5, CHST11, CHST14, CHSY1, CHUK, CIAO2A, CIAO2B, CIAO3, CIB1, CIRSR, CKB, CLK2, CLTA, CLUHP3, CMC1,
CNIH4, CNNM3, COA3, COA4, COG3, COMMD1, COPB2, COPG2, COPS6, COPS7A, COPS7B, COQ5, COTL1, COX16, COX17, COX6A1, COX7A2L, CPD, CPEB4, CPED1, CREBBP, CRK, CROT, CRTC3, CSAG1,
CSNK1A1P1, CST3, CSTF2, CSTF3, CTDSPL2, CTNNAL1, CTNNB1, CTNNBIP1, CTNNBL1, CTSC, CUEDC2, CUL3, CUTA, CXCL2, CYBC1, CYC1, CYTH3, DAGLB, DBF4B, DCAF15, DCAF5, DCK, DCTN3, DCUN1D5, DDX18,
DDX23, DDX24, DDX39A, DDX47, DDX51, DDX59, DEF6, DEF8, DELE1, DENND1A, DENND5B, DENR, DEPDC7, DFFB, DGKE, DGKQ, DHDDS, DHRS1, DHRS11, DHX35, DHX57, DIAPH3, DICER1-AS1, DLGAP1-AS1, DLL4,
DMXL2, DNAJA1, DNAJC24, DNAL1, DNM1, DNTTIP1, DOK1, DOLPP1, DPH1, DPH7, DPY19L3, DRG1, DRG2, DSCR8, DSTYK, DTL, DUT, DYNC2I2, DYNLL2, DYRK3, E2F1, E2F4, E2F6, EBPL, ECD,
ECE1, EDC4, EDEM2, EEF1AKMT1, EFCAB14, EFCAB7, EFHC1, EFHD2, EGFL7, EGLN3, EHD2, EI24, EIF2AK2, EIF2B1, EIF2B4, EIF3D, EIF3F, EIF3L, EIF3M, EIF4EBP3, EIF5A2, EIF5B, EIF6, ELOC, EMC6,
EMG1, EML4, ENDOD1, ENTR1, ENY2, EP400, EPB41, EPG5, EPOP, ERAL1, ERCC3, ERCC6L, ERCC6L2, ERCC8, ERICH1, ERMAP, ERMARD, ERO1A, ERRFI1, ESD, ESF1, ESRRA, ESYT2, ETF1, ETHE1,
ETNK1, ETV1, ETV5, EXD2, EXOC1, EXOC2, EXOC3-AS1, EXOSC1, EXOSC2, EXOSC7, EXPH5, EZH1, FAHD2A, FAM117A, FAM120B, FAM124B, FAM13A, FAM149B1, FAM162A, FAM168B, FAM204A, FAM227B, FAM86DP, FAM86EP, FANCD2,
FANCG, FANCM, FARSA, FASTKD3, FASTKD4, FAT1, FAU, FBL, FBXL6, FBXO21, FBXW8, FCF1, FCGR2A, FCHSD1, FCSK, FECH, FEZ2, FGF2, FGF5, FGFR3, FHIT, FIBP, FIS1, FKBP15, FKBP1B,
FLJ33065, FLJ40852, FLNC, FLYWCH1, FNBP1L, FNDC3B, FOSB, FOXA3, FOXJ2, FOXO1, FPGT, FPGT-TNNI3K, FRA10AC1, FRG1, FRMD8, FRS2, FSCN1, FSD1L, G3BP2, GAA, GABRE, GADD45A, GADD45B, GAK, GAL,
GALE, GALNT11, GALNT2, GALNT4, GAS2L1, GATC, GATD1, GCDH, GCH1, GCHFR, GCLM, GDA, GDAP2, GDF15, GEMIN5, GEMIN6, GFM2, GFPT1, GGA2, GGCT, GGT7, GINS1, GINS2, GLCE, GLG1,
GLI4, GLRX3, GLRX5, GMFB, GMIP, GNAI2, GNB1, GNPTG, GOLT1B, GON7, GORAB, GOSR1, GOT1, GOT2, GPAM, GPATCH2L, GPATCH4, GPHRB, GPKOW, GPN3, GRPEL2, GSEC, GTF2H2C, GTPBP4, GTSE1-DT,
GTSF1, GUSBP1, GXYLT1, H2BC13, H3C13, H4C1, H4C12, H6PD, HACD3, HADH, HADHA, HADHB, HARS1, HARS2, HBA1, HBBP1, HBS1L, HCCS, HDAC3, HDGFL2, HEATR1, HELB, HELLS, HELQ, HELZ2,
HEMK1, HEPH, HES1, HEXA-AS1, HEXB, HHEX, HIF1AN, HJURP, HLTF, HM13, HMGB3, HMGCL, HNRNPA0, HNRNPUL1, HOXB6, HPF1, HPS3, HPS6, HROB, HS3ST3A1, HSD17B11, HSDL1, HSF1, IARS1, IBTK,
ICAM4, ICE1, ID1, IDE, IDH2, IDH3B, IDUA, IER5L, IFNAR2, IFT22, IFT56, IGHMBP2, IL13RA1, IMP4, ING4, INPP5A, INPP5K, INTS1, INTS11, INTS12, INTS5, INTU, IQCE, IRAK1, IRF2BPL,
IRF3, ISCA2, ISG15, ISOC1, ISY1, ISY1-RAB43, ITGB3BP, ITPR1, JPX, KANK2, KAT2A, KAT2B, KAT6B, KBTBD6, KCNQ1OT1, KCTD9, KDELR3, KDM1A, KDM2A, KDM4B, KHSRP, KIAA1586, KICS2, KIF14, KIF16B,
KIF20B, KIF27, KLF1, KLF16, KLHDC2, KLHDC3, KLHL11, KLHL21, KLHL23, KLHL26, KLHL7, KMT5C, KPNA6, KRABD3, KRABD4, KRAS, KXD1, L3MBTL2, LACTB, LAMA5, LAMP1, LAMTOR1, LARS1, LCA5, LCMT1,
LDAF1, LENG9, LGR4, LIAS, LIG4, LIMA1, LINC00221, LINC00240, LIPT1, LLPH, LMBRD2, LMTK2, LOC100125556, LOC100128881, LOC100131564, LOC100133091, LOC100133957, LOC100288069, LOC100288846, LOC100289361, LOC100289561, LOC100499484, LOC100505761, LOC100506233, LOC100506305,
LOC100506428, LOC100507634, LOC100630923, LOC147804, LOC150197, LOC220729, LOC253039, LOC255512, LOC283050, LOC285074, LOC286467, LOC441601, LOC643339, LOC646851, LOC650368, LOC652276, LOC654342, LOC728739, LOC728752, LOC729176, LOC731275, LOC93622, LONP1, LONP2, LPIN1,
LRBA, LRIG2, LRP10, LRRC40, LRRC8E, LRRIQ3, LRWD1, LSM1, LSM11, LTO1, LUC7L3, LUZP1, LYAR, MAD1L1, MAFK, MAGEA12, MAGOHB, MALSU1, MAML1, MAN2B2, MANEA, MAP1S, MAP2K2, MAP2K5, MAP7D1,
MARS1, MARS2, MBD6, MCCC1, MCEE, MCM10, MCM8, MCMBP, MCRIP2, MCU, MDM4, ME2, MECR, MED10, MED12, MED18, MED25, MED27, MED4, MED6, MEF2A, MEGF8, MEIOB, MELK, METTL14,
METTL26, METTL2A, METTL2B, METTL5, MFN1, MGC72080, MIDEAS, MIER2, MINDY2, MINDY3, MIOS, MIR1181, MIR1281, MIR2110, MIR3175, MIR3615, MIR3652, MIR3928, MIR4453HG, MIR4707, MIR4736, MIR611, MIX23, MKKS, MKNK2,
MMACHC, MMP17, MOB3A, MPHOSPH10, MPI, MPLKIP, MPV17L2, MRGBP, MRM3, MRPL10, MRPL17, MRPL21, MRPL37, MRPL39, MRPL43, MRPL44, MRPL47, MRPS11, MRPS12, MRPS14, MRPS15, MRPS17, MRPS2, MRPS21, MRPS24,
MRPS31, MRPS34, MRPS7, MRTFA, MS4A13, MSL1, MSX1, MTERF1, MTERF4, MTFR2, MTHFD2L, MTHFSD, MTMR1, MTMR14, MTRR, MYCBP, MYCBP2, MYEOV, MYH10, N4BP2, N4BP3, NAA25, NAA30, NAGA, NANP,
NAT10, NAT14, NCAPG, NCAPG2, NCBP1, NCBP3, NCOA3, NDOR1, NDUFA13, NDUFA9, NDUFAF1, NDUFAF2, NDUFAF6, NDUFB10, NDUFB11, NDUFB3, NDUFB6, NDUFB7, NDUFB9, NDUFS7, NDUFV1, NECAP2, NEDD4, NEK4, NEK9,
NENF, NHERF1, NHLRC2, NICN1, NIP7, NIPSNAP3B, NIT2, NMD3, NME1, NMU, NOA1, NOD1, NOL10, NOP14, NOP53, NOP58, NOPCHAP1, NOTCH2NLA, NPC1, NPHP1, NPHP3-AS1, NPM3, NPTN, NPTXR, NR1H2,
NRROS, NSMCE1, NSMCE2, NSMCE3, NSMCE4A, NSMF, NSUN5, NTMT1, NUB1, NUDC, NUDT13, NUDT17, NUDT21, NUF2, NUFIP1, NUMB, NUP107, NUP133, NUP50, NUP85, NUP93, NVL, NXF1, OAZ1, OCRL,
ODC1, OGFR, OIP5, ORC3, ORMDL3, OSBPL5, OSBPL6, OSBPL7, OSTF1, OSTM1, OTUD3, OTUD6B, OTUD7B, OVCA2, P4HA2, PABIR1, PACC1, PACS1, PACSIN2, PAGE5, PAK4, PAN3-AS1, PANK4, PAQR3, PAQR4,
PARD6B, PARK7, PBK, PBX2, PCMTD1, PCYOX1L, PDCD7, PDE3B, PDIA3, PDIA5, PDLIM5, PDS5B, PDXP, PDZD11, PER1, PEX11G, PEX14, PEX26, PGAM1, PGAP3, PGAP6, PGBD1, PGK1, PHB2, PHF20,
PHIP, PHPT1, PI4K2A, PI4K2B, PIAS2, PIGC, PIGG, PIGT, PIGY, PIK3C3, PILRB, PINX1, PIP4K2A, PIP4K2B, PIP4K2C, PITPNA, PLA2G6, PLCB3, PLD1, PLD3, PLEC, PLEKHA5, PLEKHM1P1, PLEKHM3, PLOD1,
PLPP6, PLRG1, PLXNA3, PML, PMS2P3, PNRC1, POFUT3, POLA1, POLA2, POLK, POLR1E, POLR2C, POLR2E, POLR2F, POLR2G, POLR2J, POLR2J4, POLR2K, POLR3H, POLRMT, POM121, POM121C, POP7, POU4F1, PPCDC,
PPFIA1, PPIB, PPID, PPM1G, PPP1R3D, PPP1R3E, PPP1R7, PPP2R3B, PPP2R3C, PPP3CB, PPP4R1L, PPRC1, PRADC1, PRKAR2B, PRKN, PRMT3, PRMT5, PRMT7, PRORSD1P, PROSER2, PRPF18, PRPF40B, PRPF6, PRXL2B, PSMA6,
PSMB7, PSMC1, PSMC6, PSMD1, PSMD9, PSPH, PSTPIP2, PTCD2, PTDSS2, PTGER3, PTMS, PTPN23, PTPRJ, PUDP, PUS3, PWP1, QARS, QNG1, QTRT1, R3HCC1, RAB12, RAB1B, RAB21, RAB22A, RAB24,
RAB35, RAB3GAP2, RAB4A, RAB5IF, RAB6A, RAB7A, RAB8A, RABL3, RABL6, RAC2, RACGAP1, RAD51AP2, RALGAPA1, RAN, RANBP6, RAP1GAP, RARS1, RARS2, RB1CC1, RBM10, RBM14, RBM14-RBM4, RBM15B, RBM18, RBM19,
RBM4, RBM45, RBM5, RBPJ, RCHY1, RDH10, REEP6, RELT, RER1, RFC5, RFK, RFPL4B, RFT1, RGS10, RHBDD2, RHEBL1, RHOB, RHOV, RIOX1, RIT1, RLIM, RMI2, RMND5A, RNF11, RNF123,
RNF149, RNF169, RNF20, RNF207, RNF26, RNF34, RNGTT, RPAP3, RPL10, RPL18, RPL18A, RPL23A, RPL26L1, RPL3, RPL35, RPL36AL, RPL37A, RPL39L, RPLP0, RPN1, RPP25L, RPPH1, RPRD1A, RPRD1B, RPS16,
RPS26, RPS27, RPS28, RPS6KA4, RPS6KB2, RPSA2, RPUSD2, RPUSD3, RRAGA, RRBP1, RRN3, RRP15, RRP1B, RRP7BP, RRP8, RRS1, RSAD1, RTCA, RTL8C, RUFY2, RUSF1, S1PR2, SAC3D1, SACK1D, SAMSN1,
SAR1B, SASS6, SAT1, SAV1, SBF2, SCAF4, SCD, SCML2, SCNM1, SDHA, SDR39U1, SEC22B, SEC23IP, SEC24D, SEC61G, SELENOK, SEMA7A, SEPTIN7P2, SERHL, SERPINB9, SERTAD2, SETD2, SETD6, SETDB1, SF3B1,
SFI1, SFMBT1, SGO1, SGO2, SGPL1, SGSM2, SGSM3, SHKBP1, SHLD1, SHQ1, SIK1, SIN3B, SIPA1, SIPA1L3, SKIC8, SLC19A2, SLC22A5, SLC25A10, SLC25A16, SLC25A28, SLC25A36, SLC25A4, SLC29A3, SLC30A6, SLC35A2,
SLC35E3, SLC35G1, SLC39A11, SLC39A14, SLC39A3, SLC48A1, SLC4A2, SLC50A1, SLC5A3, SLC66A2, SLC71A2, SLC7A5, SLC7A5P1, SLC7A6OS, SLC8B1, SLIRP, SLTM, SMAD5, SMAP2, SMARCD1, SMDT1, SMG8, SMIM10, SMIM15, SMIM8,
SMPD2, SMS, SMTN, SMYD4, SNAPC3, SNAPIN, SNF8, SNHG1, SNHG12, SNHG32, SNHG7, SNRNP40, SNRNP48, SNRPB, SNRPB2, SNRPE, SNX11, SNX14, SNX18, SNX27, SOCS3, SOCS4, SP100, SP140L, SPAG7,
SPAG9, SPC24, SPG21, SPI1, SPICE1, SPIN2B, SPNS1, SPRING1, SRFBP1, SRGN, SRSF11, SSBP4, SSR2, SSX1, ST6GAL1, ST6GALNAC6, ST8SIA4, STAG3L4, STAT2, STEAP3, STEEP1, STK16, STK24, STRAP, STRBP,
STX18, STYX, SUFU, SUGP2, SUMO1, SUN1, SUPT5H, SUPV3L1, SURF2, SYAP1, SYCE2, SYDE2, TACO1, TAF11, TAF13, TAF15, TAF1A, TAF1B, TAF5L, TALDO1, TAMM41, TASP1, TATDN1, TBC1D20, TBC1D4,
TBC1D9B, TCAIM, TCHP, TCTN1, TDP2, TEKT4P2, TENT5A, TENT5C, TES, TESC, TEX261, TEX264, TEX30, TFDP1, TFIP11, THAP6, THAP9, THOC5, THOP1, THSD1P1, TIAL1, TIFA, TIGD7, TIMM10, TIMM29,
TIMMDC1, TIRAP, TK1, TLCD3A, TLE4, TLK2, TM9SF2, TMC7, TMED1, TMED8, TMEM117, TMEM120A, TMEM126A, TMEM134, TMEM161A, TMEM161B, TMEM179B, TMEM208, TMEM214, TMEM230, TMEM234, TMEM260, TMEM267, TMEM65, TMEM8B,
TMEM97, TNFRSF10A, TNFRSF1B, TNFSF9, TNKS2, TNPO1, TNS2, TOB2, TOLLIP, TOMM22, TOMM7, TOP3B, TOPBP1, TOR1AIP2, TOR1B, TP53BP2, TPCN1, TPK1, TPMT, TPST2, TRABD, TRADD, TRAIP, TRAPPC3, TRAPPC5,
TRIAP1, TRIM14, TRIM32, TRIM37, TRIM38, TRIM59, TRMT10B, TRMT10C, TRMT2B, TRNAU1AP, TRNT1, TRPM4, TSC22D4, TSEN2, TSPYL2, TSR3, TST, TTC1, TTC21B, TTC33, TTC38, TTK, TTLL4, TUBA1C, TUBB2A,
TUBGCP5, TUFM, TUFT1, TXN2, TXNDC12, TXNRD1, U2AF2, U2SURP, UBA3, UBALD1, UBALD2, UBE2D1, UBE2F, UBE2F-SCLY, UBE2T, UBE4A, UBFD1, UBR1, UBXN1, UBXN10, UCK1, UEVLD, UGDH, UGGT1, UNG,
UPF1, UPF3B, URGCP-MRPS24, USB1, USF1, USP24, USP32, UTP6, VAC14, VAMP3, VCF1, VCPKMT, VKORC1L1, VMA21, VOPP1, VPS13D, VPS36, VPS53, VPS72, VRK1, VTA1, VTI1A, VWA8, WAPL, WASHC2A,
WASHC5, WDCP, WDHD1, WDR18, WDR20, WDR31, WDR33, WDR43, WDR45, WFDC3, WIPF2, WIPI2, WRAP53, WRNIP1, XPO7, XRCC4, XRCC5, XRN1, XRN2, XTBD1, YAE1, YBX3, YJU2B, YKT6, YTHDF1,
ZBTB11, ZBTB40, ZBTB48, ZBTB49, ZC3H12A, ZC3H7B, ZCCHC4, ZCCHC9, ZCRB1, ZDHHC3, ZFAND1, ZFP41, ZFYVE26, ZNF101, ZNF136, ZNF142, ZNF160, ZNF180, ZNF182, ZNF205, ZNF212, ZNF222, ZNF227, ZNF23, ZNF233,
ZNF239, ZNF251, ZNF252P, ZNF257, ZNF266, ZNF275, ZNF30, ZNF324B, ZNF326, ZNF34, ZNF347, ZNF35, ZNF354B, ZNF426, ZNF436-AS1, ZNF442, ZNF45, ZNF451, ZNF485, ZNF493, ZNF501, ZNF513, ZNF517, ZNF518B, ZNF519,
ZNF525, ZNF546, ZNF554, ZNF561, ZNF562, ZNF573, ZNF581, ZNF582, ZNF585B, ZNF587, ZNF600, ZNF621, ZNF629, ZNF641, ZNF664-FAM101A, ZNF664, ZNF69, ZNF7, ZNF707, ZNF74, ZNF75A, ZNF761, ZNF765, ZNF766, ZNF767P, ZNF770,
ZNF776, ZNF780B, ZNF786, ZNF808, ZNF841, ZNF845, ZNHIT3, ZNHIT6, ZPR1, ZRSR2, ZSCAN12, ZSCAN2, ZSCAN21, ZSCAN32, ZSWIM7, ZWILCH, ZYG11B
